Organism: Mus musculus
Source: Mouse Genome Informatics, Mammalian Phenotype annotations of single-gene genotypes

Genes whose perturbation gives this phenotype (25):
- Adamts1 (ADAM metallopeptidase with thrombospondin type 1 motif 1): Adamts1<tm1Mapr>/Adamts1<tm1Mapr> PMID:14668204
- Agpat1 (1-acylglycerol-3-phosphate O-acyltransferase 1): Agpat1<tm1Garg>/Agpat1<tm1Garg> PMID:28973305
- Cftr (CF transmembrane conductance regulator): Cftr<tm1Unc>/Cftr<tm1Unc> PMID:18325992; Cftr<tm1Kth>/Cftr<tm1Kth> PMID:18325992
- Csf1 (colony stimulating factor 1 (macrophage)): Csf1<op>/Csf1<op> PMID:9002639
- Esr1 (estrogen receptor 1 (alpha)): Esr1<tm1.1Lja>/Esr1<+> PMID:12351685
- Esr2 (estrogen receptor 2 (beta)): Esr2<tm1.1Ksk>/Esr2<tm1.1Ksk> PMID:23580569
- Gas2 (growth arrest specific 2): Gas2<tm1(GFP/cre/ERT2)Pzg>/Gas2<tm1(GFP/cre/ERT2)Pzg> PMID:27734842
- Ghr (growth hormone receptor): Ghr<tm1Jjk>/Ghr<tm1Jjk> PMID:12297526
- Gja1 (gap junction protein, alpha 1): Gja1<tm2(Gjb1)Kwi>/Gja1<tm2(Gjb1)Kwi> PMID:10996788; Gja1<tm3(Gja5)Kwi>/Gja1<tm3(Gja5)Kwi> PMID:10996788
- Hr (Hr, lysine demethylase and nuclear receptor corepressor): Hr<rh-Y>/Hr<rh-Y> PMID:9832316
- Kdm3b (KDM3B lysine (K)-specific demethylase 3B): Kdm3b<tm1Jxu>/Kdm3b<tm1Jxu> PMID:25892958
- Lipc (lipase C, hepatic type): Lipc<tm1Unc>/Lipc<tm1Unc> PMID:11906928
- Mfsd12 (major facilitator superfamily domain containing 12): Mfsd12<gr>/Mfsd12<gr>
- Mirc33: Mirc33<em1Smoc>/Mirc33<em1Smoc> PMID:34135859
- Nos1 (nitric oxide synthase 1, neuronal): Nos1<tm1Plh>/Nos1<tm1Plh> PMID:9848082
- Nos3 (nitric oxide synthase 3, endothelial cell): Nos3<tm1Plh>/Nos3<tm1Plh> PMID:10377046; Nos3<tm1Unc>/Nos3<tm1Unc> PMID:18663015
- Olfm1 (olfactomedin 1): Olfm1<tm1.1Lex>/Olfm1<tm1.1Lex> PMID:26107991
- Pabpc1l (poly(A) binding protein, cytoplasmic 1-like): Pabpc1l<tm1.1Esel>/Pabpc1l<tm1.1Esel> PMID:22621333
- Prlr (prolactin receptor): Prlr<tm1Cnp>/Prlr<tm1Cnp> PMID:9009200
- Ptger2 (prostaglandin E receptor 2 (subtype EP2)): Ptger2<tm1Sna>/Ptger2<tm1Sna> PMID:10468638
- Ptgs2 (prostaglandin-endoperoxide synthase 2): Ptgs2<tm1Jed>/Ptgs2<tm1Jed> PMID:7477380
- Rspo2 (R-spondin 2): Rspo2<ftls>/Rspo2<+> PMID:12782276
- Sh2b1 (SH2B adaptor protein 1): Sh2b1<tm1Ayos>/Sh2b1<tm1Ayos> PMID:11940664
- Tm9sf5 (transmembrane 9 superfamily member 5): Tm9sf5<em1Dzha>/Tm9sf5<em1Dzha> PMID:34635817
- Wt1 (WT1 transcription factor): Wt1<tm1Vih>/Wt1<+> PMID:24009315

Further genes annotated to more specific terms (35):
Agt, Ahr, Aqp4, Arhgdia, Bmi1, Bmp15, Cebpb, Cpeb3, Crybb2, Edn2, Efna5, Fancl, Fkbp4, Gata4, Il33, Lsm14b, Mst1r, Ncoa3, Nhlh2, Npc1, Nr2c2, Nr5a1, Nrip1, Oas1d, Pappa,
Pde4d, Pgr, Prkaa1, Ptx3, Rnf111, Tmco1, Tnfaip6, Tshr, Zp2, Zp3

Phenotype: decreased ovulation rate
reduction in the frequency in which an ovum (or ova) is/are released from a rupturing ovarian follicle(s)
Identifier: MP:0003355
Synonyms: decreased ovulation frequency
Parent terms: is a abnormal ovulation
Child terms with annotated genes: decreased superovulation rate (44)
